Organism: Homo sapiens
Source: Blood transcription modules (Li and others, 2014)

Genes (17):
- GBF1 (golgi brefeldin A resistant guanine nucleotide exchange factor 1)
- CTSD (cathepsin D)
- MAP2K2 (mitogen-activated protein kinase kinase 2)
- CAPN1 (calpain 1)
- PNPLA6 (patatin like domain 6, lysophospholipase)
- GPS1 (G protein pathway suppressor 1)
- NAPA (NSF attachment protein alpha)
- NUCB1 (nucleobindin 1)
- GET3 (guided entry of tail-anchored proteins factor 3, ATPase)
- NR1H2 (nuclear receptor subfamily 1 group H member 2)
- DNM2 (dynamin 2)
- GNAI2 (G protein subunit alpha i2)
- COPE (coat protein complex I subunit epsilon)
- ABHD17A (abhydrolase domain containing 17A, depalmitoylase)
- PKN1 (protein kinase N1)
- PPP2R1A (protein phosphatase 2 scaffold subunit Aalpha)
- GNB2 (G protein subunit beta 2)

Module: TBA (M136)
